Disease: congenital fibrosis of the extraocular muscles 5
Species: Rattus norvegicus
Database: Alliance of Genome Resources disease annotations
Description: A congenital fibrosis of the extraocular muscles that has material basis in homozygous or compound heterozygous mutation in the COL25A1 gene on chromosome 4q25.
Identifier: DOID:0081020
Synonyms: CFEOM5; COL25A1-RELATED CONDITION; congenital fibrosis of extraocular muscles 5
Parent terms: is a autosomal recessive disease; is a congenital fibrosis of the extraocular muscles; is a Hereditary Eye Diseases
Evidence codes: IEA electronic annotation

Associated genes (1):
- Col25a1 (collagen type XXV alpha 1 chain): implicated via orthology, IEA based on COL25A1 (Hsa)
